# EOSINOPHIL PERCENTAGE OF GRANULOCYTES

Organism: Homo sapiens
Source: Enrichr library GWAS Catalog 2025
Set type: genes mapped to variants associated with a trait
Resource: https://www.ebi.ac.uk/gwas

Genes (114):
- ACKR2 (atypical chemokine receptor 2)
- ALOX15 (arachidonate 15-lipoxygenase)
- ANKRD33B (ankyrin repeat domain 33B)
- APBB1IP (amyloid beta precursor protein binding family B member 1 interacting protein)
- ARHGAP45 (Rho GTPase activating protein 45)
- ARMC12 (armadillo repeat containing 12)
- ASB2 (ankyrin repeat and SOCS box containing 2)
- ATXN2 (ataxin 2)
- AUH (AU RNA binding methylglutaconyl-CoA hydratase)
- BACH2 (BACH transcriptional regulator 2)
- BCL2 (BCL2 apoptosis regulator)
- BCL2A1 (BCL2 related protein A1)
- BCL2L11 (BCL2 like 11)
- BPTF (bromodomain PHD finger transcription factor)
- BRD3 (bromodomain containing 3)
- CCDC18 (coiled-coil domain containing 18)
- CCL24 (C-C motif chemokine ligand 24)
- CD200 (CD200 molecule)
- CEBPD (CCAAT enhancer binding protein delta)
- CEBPE (CCAAT enhancer binding protein epsilon)
- CHD1 (chromodomain helicase DNA binding protein 1)
- CHD7 (chromodomain helicase DNA binding protein 7)
- CLC (Charcot-Leyden crystal galectin)
- CLEC16A (C-type lectin domain containing 16A)
- CNN2 (calponin 2)
- CNR2 (cannabinoid receptor 2)
- COG6 (component of oligomeric golgi complex 6)
- CPS1 (carbamoyl-phosphate synthase 1)
- CREB5 (cAMP responsive element binding protein 5)
- CXCL2 (C-X-C motif chemokine ligand 2)
- CXCL6 (C-X-C motif chemokine ligand 6)
- D2HGDH (D-2-hydroxyglutarate dehydrogenase)
- DOCK3 (dedicator of cytokinesis 3)
- DRAP1 (DR1 associated protein 1)
- ELMO1 (engulfment and cell motility 1)
- EMSY (EMSY transcriptional repressor, BRCA2 interacting)
- ENSA (endosulfine alpha)
- EPS15L1 (epidermal growth factor receptor pathway substrate 15 like 1)
- EXOC2 (exocyst complex component 2)
- FAM43A (family with sequence similarity 43 member A)
- FARP2 (FERM, ARH/RhoGEF and pleckstrin domain protein 2)
- FKBP5 (FKBP prolyl isomerase 5)
- FOXO1 (forkhead box O1)
- GFI1B (growth factor independent 1B transcriptional repressor)
- GKAP1 (G kinase anchoring protein 1)
- GLB1 (galactosidase beta 1)
- GPX4 (glutathione peroxidase 4)
- HBS1L (HBS1 like translational GTPase)
- HHEX (hematopoietically expressed homeobox)
- HIVEP3 (HIVEP zinc finger 3)
- HLA-DPA1 (major histocompatibility complex, class II, DP alpha 1)
- HLA-DPB1 (major histocompatibility complex, class II, DP beta 1)
- HLA-DQB1 (major histocompatibility complex, class II, DQ beta 1)
- ICOSLG (inducible T cell costimulator ligand)
- IFITM3 (interferon induced transmembrane protein 3)
- IKZF1 (IKAROS family zinc finger 1)
- IKZF2 (IKAROS family zinc finger 2)
- IKZF3 (IKAROS family zinc finger 3)
- IKZF4 (IKAROS family zinc finger 4)
- IL18R1 (interleukin 18 receptor 1)
- IL5RA (interleukin 5 receptor subunit alpha)
- INPP5D (inositol polyphosphate-5-phosphatase D)
- IRAK2 (interleukin 1 receptor associated kinase 2)
- JAK1 (Janus kinase 1)
- KANSL1 (KAT8 regulatory NSL complex subunit 1)
- KDM6B (lysine demethylase 6B)
- KLF3 (KLF transcription factor 3)
- LIMK2 (LIM domain kinase 2)
- LPAR1 (lysophosphatidic acid receptor 1)
- LPP (LIM domain containing preferred translocation partner in lipoma)
- LRRC34 (leucine rich repeat containing 34)
- MICA (MHC class I polypeptide-related sequence A)
- MSRA (methionine sulfoxide reductase A)
- N4BP1 (NEDD4 binding protein 1)
- NCF4 (neutrophil cytosolic factor 4)
- NDFIP1 (Nedd4 family interacting protein 1)
- NFKB1 (nuclear factor kappa B subunit 1)
- PLAGL1 (PLAG1 like zinc finger 1)
- PLB1 (phospholipase B1)
- PPARG (peroxisome proliferator activated receptor gamma)
- PRSS33 (serine protease 33)
- PTEN (phosphatase and tensin homolog)
- RAD50 (RAD50 double strand break repair protein)
- RAD52 (RAD52 DNA repair protein)
- RERE (arginine-glutamic acid dipeptide repeats)
- RHBDD2 (rhomboid domain containing 2)
- RSPH6A (radial spoke head 6 homolog A)
- RTF1 (RTF1 homolog, Paf1/RNA polymerase II complex component)
- RUNX1 (RUNX family transcription factor 1)
- S1PR4 (sphingosine-1-phosphate receptor 4)
- SCD5 (stearoyl-CoA desaturase 5)
- SERPINB13 (serpin family B member 13)
- SHARPIN (SHANK associated RH domain interactor)
- SMAD3 (SMAD family member 3)
- SP140 (SP140 nuclear body protein)
- SPSB1 (splA/ryanodine receptor domain and SOCS box containing 1)
- ST20-MTHFS (ST20-MTHFS readthrough)
- STAT6 (signal transducer and activator of transcription 6)
- TIRAP (TIR domain containing adaptor protein)
- TLCD3B (TLC domain containing 3B)
- TMEM259 (transmembrane protein 259)
- TNFRSF8 (TNF receptor superfamily member 8)
- TNFSF8 (TNF superfamily member 8)
- TNIP1 (TNFAIP3 interacting protein 1)
- TRERF1 (transcriptional regulating factor 1)
- TSLP (thymic stromal lymphopoietin)
- TUBD1 (tubulin delta 1)
- UBAC2 (UBA domain containing 2)
- ZC3H7B (zinc finger CCCH-type containing 7B)
- ZFPM1 (zinc finger protein, FOG family member 1)
- ZNF365 (zinc finger protein 365)
- ZNF398 (zinc finger protein 398)
- ZNF652 (zinc finger protein 652)
- ZPR1 (ZPR1 zinc finger)
